miR-653-5p
Mus musculus, TargetScan Mouse

Method: predicted from conserved seed matches in 3' UTRs; 8mer sites are usually the strongest, then 7mer-m8 and 7mer-A1

Predicted targets whose best site is 7mer-1a (35):
- Sh3pxd2b (SH3 and PX domains 2B)
- Maf (MAF bZIP transcription factor)
- Slc25a3 (solute carrier family 25 (mitochondrial carrier, phosphate carrier), member 3)
- Acot13 (acyl-CoA thioesterase 13)
- Nedd4l (neural precursor cell expressed, developmentally down-regulated gene 4-like)
- Smtnl2 (smoothelin-like 2)
- Btaf1 (B-TFIID TATA-box binding protein associated factor 1)
- Rlf (rearranged L-myc fusion sequence)
- Yy1 (YY1 transcription factor)
- Ubtf (upstream binding transcription factor, RNA polymerase I)
- Sipa1l3 (signal-induced proliferation-associated 1 like 3)
- Nras (Nras proto-oncogene, GTPase)
- Dnmt3a (DNA methyltransferase 3A)
- Sfn (stratifin)
- Lingo1 (leucine rich repeat and Ig domain containing 1)
- Taf5l (TATA-box binding protein associated factor 5 like)
- Pank1 (pantothenate kinase 1)
- Cnppd1 (cyclin Pas1/PHO80 domain containing 1)
- Rbm42 (RNA binding motif protein 42)
- Gm9875 (predicted gene 9875)
- Tsc22d2 (TSC22 domain family, member 2)
- Kpna6 (karyopherin subunit alpha 6)
- Lrrc39 (leucine rich repeat containing 39)
- Slc25a12 (solute carrier family 25 (mitochondrial carrier, Aralar), member 12)
- Srek1 (splicing regulatory glutamine/lysine-rich protein 1)
- Ptbp2 (polypyrimidine tract binding protein 2)
- Gscdt (goosecoid homeobox divergent transcript)
- Rpl31 (ribosomal protein L31)
- Slitrk5 (SLIT and NTRK-like family, member 5)
- Xrn1 (5'-3' exoribonuclease 1)
- Bambi (BMP and activin membrane-bound inhibitor)
- Scaf8 (SR-related CTD-associated factor 8)
- Cacna1c (calcium channel, voltage-dependent, L type, alpha 1C subunit)
- Klf10 (Kruppel-like transcription factor 10)
- Nxph1 (neurexophilin 1)

Predicted targets whose best site is 7mer-m8 (255):
Pla2g12b, Lcor, Usp48, Speg, Camk1d, Ube2a, Trim44, Arhgap5, Hmgcs1, Irs1, Zfx, Id4, Slitrk3, Ubr5, Impact, Tmod2, Irx5, Epc2, Tmem263, Chml, Tbc1d5, Ikzf3, Aak1, Naa15, Vps37a,
Nek9, Rap2b, Ptpre, Rbm4b, Tnik, Sfpq, Fbxo28, Ercc2, Dcaf7, Wnk3, Mmd, Clasp1, Trps1, Psma1, Smndc1, Kif2a, Col25a1, Gm5084, Ctnna3, Syt3, Pknox1, Cul1, Insyn2a, Enpp1, Acvr1c,
Ube3a, Klhl2, Sel1l, Nsd1, Cecr2, Jarid2, Bach1, Guca1b, Wtap, Sparc, Vmp1, Zic2, Tnfsf15, Smarca5, Ldlrap1, Cxcl12, Schip1, Bmpr2, Tet3, Slc25a30, Elp1, Tmem248, Ccnd2, Slc25a40, Lrrc8b,
H3f3a, Etf1, Hivep1, Rnf38, Cggbp1, Rbms1, Mmp14, Bcorl1, Lrrfip2, Zranb3, Fhip1b, Nadk, Trhde, Syt1, Enkur, Cbll1, Aff2, Rfx7, Nfat5, Syncrip, Nkap, Chd9, Pgap1, Nhlh2, Twf1,
Cul4a, Ralgps1, Ppp1r12a, Bhlhe40, Dennd6a, Snai1, Ubap2l, Fam171b, Ranbp10, Nkain3, Arhgap19, Cycs, Gca, Ptprq, Dcun1d1, Tti2, Armc10, Zmat2, Atad5, Lif, Lgalsl, Ap5m1, Msl2, Hnrnpr, Agfg1,
Stxbp6, Sema3a, Fgf7, Nek7, Clock, Wdr20, Gm20604, Inhbb, Hoxb4, Cxxc4, Rps6ka3, Gk, Prkag1, Nkrf, Ubxn2a, Akirin1, Sobp, Slc11a2, Klf7, Ubp1, Scarb2, Mtif3, Ark2c, Ccbe1, Ccne2,
Opcml, Prkcd, Atrx, Phf8, Tmem106b, Slc6a14, Tln2, Cuedc1, Cep72, Gatad2b, Mettl25b, Nmnat1, Tmem212, Primpol, Elavl2, Ybx1, Hlf, Cast, Lpp, Bcl2l11, Erbb4, Rtn4, Zbtb20, Farp1, Gabpa,
Fbxo33, Atg4c, Kctd13, Ncbp3, Fap, Ldb2, Etfrf1, Pcif1, Cyfip2, Ncoa2, Ca13, Myt1l, Klf9, Aven, Rnf152, Bmi1, Golph3, Stt3b, Nsa2, Tacc1, Rbm26, Sla2, Sirt1, Ppp2r3a, Igf2bp1,
Smarca1, Kmt2a, Rad54l2, Peg10, Mospd2, Fstl4, Card6, Bcap29, Igf1r, Adgrl2, Dpysl2, Trappc13, Pgpep1l, Ubap2, Foxg1, Glra2, Gpm6a, Rdh10, Tex264, Pten, Pdzrn3, Slc30a4, Nova1, Mmgt1, Dars2,
Cs, Xkr9, Eml4, Meis2, Pign, Ankrd52, Pou2f1, Impa1, Rtf1, Zfp770, Cacna2d4, Wipf1, Cntn3, Lzic, Nhsl3, Msantd2, Hapstr1, Atp8a2, Tomm70a, Cfap36, Glis3, Zdhhc20, Clic4, Avl9, Pygo1,
Robo2, Gtf2f2, Gpr137c, Cnbp, Tcf4

Predicted targets whose best site is 8mer (234):
4833439L19Rik, Abca12, Abraxas2, Adgra1, Adipor2, Afap1, Amfr, Ankfn1, Ankhd1, Ankrd40, Ankrd50, Ar, Arf6, Arhgap12, Arhgap8, Asxl2, AU021092, Azi2, Basp1, Bbox1, Bmf, Bmp2k, Bmpr1b, Brwd3, Btf3l4,
Cadps, Ccdc38, Cd200l1, Cdc27, Cdc6, Cdh6, Cdk12, Cdk17, Cdk6, Celf1, Cftr, Cks1b, Cks1brt, Clta, Cluh, Cmah, Cnot6, Cnot6l, Cnr1, Cntd1, Col19a1, Col4a4, Cox11, Cplx3, Cul3,
Cxcr5, Cyria, Cystm1, Cytip, Dag1, Dcbld2, Dcun1d5, Dennd11, Dhx35, Dhx40, Dlgap1, Dnmt3b, Dpep2, Dpp4, Drc8, Dsg2, Dtna, Dydc1, Ebf1, Efnb2, Eif5, Elf2, Elovl5, Emsy, Emx2,
Enc1, Eps15, Ergic2, Exd2, Exoc6b, Eya3, F5, Fam91a1, Fbxl17, Fbxl7, Ferry3, Fgfr2, Fhod3, Fmod, Furin, Fzd3, Gabra5, Gan, Gcc2, Gimd1, Glcci1, Gm43517, Gm5627, Gnb4, Gpr45,
Grhpr, Grin2a, Grina, Hgf, Hoxa2, Hoxd8, Hsd17b7, Htr4, Hyou1, Ifna12, Ifnlr1, Insm1, Itih5, Jade2, Kcnb2, Kctd12, Klhdc8a, Klhl32, Kmt2d, Krt87, Lamp2, Lman2, Lmo4, Lox, Lrrc4c,
Lrrtm3, Mab21l1, Map3k12, Masp1, Mblac2, Mcur1, Mdga2, Med14, Mier3, Mllt3, Mrpl58, Msr1, Nacc2, Nadk2, Nav1, Nckap1l, Nectin3, Negr1, Nexmif, Nfib, Nkx2-1, Nln, Nmnat2, Nrip3, Nrp1,
Nsg1, Nutf2, Nutf2-ps1, Nwd2, Oaf, Otud4, Pag1, Parg, Pdpr, Pgbd5, Pim1, Pip4k2b, Plpbp, Plxdc2, Ppara, Ppargc1a, Ppfia3, Ppid, Prox2, Rb1cc1, Rbm12, Rbmx, Rdh14, Rgs20, Rnd1,
Rock1, Rora, Rtl10, Scn3a, Scyl2, Secisbp2l, Senp8, Septin9, Sgms2, Shisa6, Shox2, Shtn1, Skida1, Slc22a17, Slc26a3, Slc35a3, Slc72a1, Snrpd1, Socs6, Spag17, Spata2, Sptssa, Srp72, St18, Stam,
Susd1, Sytl4, Tacc2, Tank, Tbc1d8, Tbl1x, Tbx22, Tet1, Thrap3, Tia1, Tmem126a, Tmem132b, Tmem150c, Tmem255a, Tmem64, Traf3, Trim71, Trp73, Tspan3, Tstd2, Ube2v2, Ufl1, Upf2, Uts2b, Vcpip1,
Xiap, Zbtb11, Zfhx3, Zfhx4, Zfp217, Zfp318, Zfp42, Zfp638, Zfp704
